Transcription factor: ZNF71 (zinc finger protein 71)
Species: Homo sapiens
Database: ChEA3 tissue library, lung
Content: genes co-expressed with the factor in samples of this tissue

Co-expressed genes (300):
XRCC6P1, RMC1, AC073072.1, UNC119, RPL29P12, AC007325.1, EVX2, RPL23AP17, PTCHD3P2, RP3-369A17.2, CTD-3006G17.2, AC027612.1, RP11-585K6.2, RPL23AP15, RP11-744K17.8, ZNF736P1Y, RP11-97F8.1, ARHGAP42P5, RPS3P1, DEFB133, RBM4, RP11-298A10.1, AC080002.1, AC007387.2, PMP2,
RP11-775L16.1, TERB2, MS4A5, TRMT112P1, CYP4F30P, CTD-2623N2.3, RP11-113K21.1, CACNG1, AC008280.1, HSPE1P2, SLC10A1, AC004967.7, OFD1P6Y, AC066692.3, RP5-882O7.1, RP11-738O11.13, RP11-485M7.1, SMCO1, RDM1, RPL23AP61, ZKSCAN7, RPL32P33, RGS9, GPR26, HGFAC,
LAIR2, CH17-333M13.1, COX4I1P2, IRF2BP1, SLC22A24, STK33P1, GOLGA8IP, KLF2P1, CCL28, LCE1A, RPL23AP3, VSTM2B, FAM78B, MARCHF3, RP11-10G12.1, ARIH2OS, CNPY1, RP5-1174J21.1, UBAC1, MED28P7, PIWIL1, RP11-466F5.6, CTCF, NOTO, CDCA7,
MPST, MCRIP2P1, CTD-2036J7.1, EEF1GP3, RP5-1028K7.3, AL358852.1, FNBP1P1, ASMT, RPL9P7, KCTD6, ADIPOQ, MCF2, RP11-114G11.3, IGKV1D-42, RP11-544A12.5, ARHGDIG, ZNF16, DPM3, AC073072.7, RP11-1094M14.1, CABP1, CTD-3092A11.1, RBBP5, AC087163.2, MYOM3,
AL353662.1, MDS2, PPP2R2D, LIX1L, DGKB, TERB1, CCNG1, SLC17A7, PTMAP4, ZNF778, RPS8P6, KCNA7, TAS2R13, SYNPR, GRID1, DMC1, RP11-156G14.6, RP11-630I5.1, PAX4, TPM4P1, RP11-548B3.3, CLDND1, UBE2Q2P2, TMEM121, TPO,
RP11-20O24.1, ADAM1B, CDH8, GFRAL, RP11-218F4.2, FZD3, CCNF, RP1-223H12.5, LRRC74BNL, RNF2, ZNF557, WNK4, IL23R, ZNF766, ZNF526, ZNF551, USP9YP3, MKRN2OS, OPRD1, CDH18, GRIN2B, YTHDF2, MGAT4EP, SCN8A, CTD-2542C24.2,
CTB-167G5.6, SLC7A14, RP11-606M12.1, TTYH2, AC131263.1, MXI1, JAKMIP1, CARS1, CENPM, BEAN1, RPL23AP41, RP11-551L14.4, KRT17P5, ALKBH4, TENT4B, ZSCAN21, RP1-274L7.4, RP11-405L18.4, ZNF234, ZNF569, MAP1LC3C, PDILT, ZNF527, ZIK1P1, SMIM35,
CENPV, PHAF1, CAPZB, HNRNPA1P4, EIF5A2, MRLN, MAST1, NR1I3, ZNF208, AP1M1, CD80, EXTL3, RP13-198D9.4, ANAPC15, TYRO3, RPS4XP16, HLA-L, A1BG, ANKLE1, TMEM191C, C17orf75, ZKSCAN4, ZNF555, COQ10A, APBA2,
GOLGA8Q, ZNF419, ZBTB3, AC073551.1, TMCO2, RPAP1, KLRC1, GUSBP3, ANKRD54, RP11-507M3.1, XKR5, KRT18P59, ADM, MKRN3, HNF1A, SLC36A2, MAPT, RP11-111M22.2, ELAVL1, GTF2E2, SLC23A3, PARD6G, RP11-118F2.2, RP1-283E3.4, ATP1A4,
ZNF484, TXNRD2, PRR23C, RBM14, OR7E46P, HPS6, ADGRG2, RPS2P44, FRG1HP, SNX15, CCNB3P1, TRGV7, CFAP96, KCNH5, SIRT5, MYL10, B3GALT1, MIMS1, RNF4, CNP, ZNF329, PSMD9, PIGBOS1, CUBN, PGAM1P4,
TRDJ3, SLC35E2A, GPR63, C2orf81, SERPINA10, CNN2P4, NANOS1, KCTD21, GUSBP5, RP11-480I12.9, PSTK, RARRES2P1, NANOGP1, CRACR2A, RP11-522B15.6, ZNF786, HSCB, ST3GAL2, PCDHA9, RP3-468K18.5, LPAL2, MYLK4, ZNF169, CHST6, TRIM61,
BNIP3P28, NOS2P3, NRBP1, MYG1, NUP62, HRH4, RP11-435F17.3, XYLB, COG8, RPL23AP53, IGHVII-28-2, OR1R1, LINC02693, GAMT, RP11-460E7.8, RPGRIP1L, TSPYL3, CHD5, TPH2, MED22, ZKSCAN5, BP-21201H5.1, PANK1, RP11-473P24.2, TUBGCP5
